Organism: Dictyostelium discoideum
Source: Gene Ontology annotations
Aspect: biological process
Evidence codes: IMP mutant phenotype

Genes annotated directly (1):
- dimA (hypothetical protein): involved in, IMP PMID:16410410

GO term: negative regulation of asexual sporulation resulting in formation of a cellular spore
Any process that stops, prevents, or reduces the frequency, rate or extent of the formation of a cellular spore derived from the products of mitosis.
Identifier: GO:0043944
Parent terms: is a negative regulation of sporulation resulting in formation of a cellular spore; is a regulation of asexual sporulation resulting in formation of a cellular spore; is a negative regulation of asexual reproduction
Regulates: negatively regulates asexual sporulation resulting in formation of a cellular spore
